# SGK1 human kinase ARCHS4 coexpression

Organism: Homo sapiens
Source: Enrichr library ARCHS4 Kinases Coexp
Set type: genes whose expression correlates most with the named gene across public RNA-seq samples
Resource: http://amp.pharm.mssm.edu/archs4

Genes (299):
A2M ABCD1 ABCG2 AC104389.1 ACP5 ADAMTS1 ADAP2 ADGRE4P AHR ANPEP ANXA11 ANXA5 APOLD1 ARAP1 ARHGAP10 ARHGAP31 ARHGEF11 ASAH1 ATF3 ATP13A3 ATP6V1B2 AVPI1 B4GALT1 BACE2 BACH1
BCL2A1 BHLHE40 BMPER C1QB C1QC C2CD4B C3AR1 C5AR1 CAPG CAST CCR1 CCR5 CCRL2 CD109 CD163 CD300LB CD4 CD55 CD68 CD83 CD86 CD9 CD93 CEBPB CEBPD
CH507-42P11.8 CHST11 CLCN7 CLEC7A CPM CPS1 CREG1 CSF1R CSRNP1 CTD-2285G11.1 CTSB CTSD CTSH CTSL CTSS CTSZ CXCL16 CXCL8 CYBB CYFIP1 CYP27A1 CYP4F32P DAB2 DCSTAMP DLC1
DOCK4 DRAM1 ECSCR EDN1 EGR2 EHBP1L1 EMILIN2 EMP1 EPAS1 ETS2 ETV3 FBP1 FCGRT FCHO2 FKBP15 FLVCR2 FNIP2 FOSB FOSL2 FPR3 FTH1 GAA GADD45B GLP2R GM2A
GNA13 GNG12 GNS GPNMB GPR17 GRN HBEGF HEXB HLA-DMB HSPA1A HSPD1P3 ICAM1 IER3 IFI30 IFNGR1 IFNGR2 IGF2R IGFBP7 IL13RA1 IL6ST IPMK IQGAP1 IRAK2 ITGAM ITGAX
ITGB2 ITM2A ITPRIP JUN KCNJ5-AS1 KCNK13 KCNQ1 KCTD12 KIAA0930 KIF13A KIF13B KLF4 KLF6 KLF9 KRT8P14 KRT8P42 LACC1 LACTB LAMA1 LAMP1 LHFPL2 LIPA LIPN LONRF3 LRRC37A15P
LY6K MAFB MAFK MAN2B1 MCL1 METRNL MFSD1 MFSD12 MFSD2A MGAT1 MITF MPEG1 MRC1 MS4A4A MS4A7 MSR1 MYC MYO1E MYO9B NAGA NBPF5P NCEH1 NCF2 NFE2L2 NFKB1
NFKBIZ NLRP3 NOTCH2 NPC1 NPL NR4A1 NR4A2 NR4A3 NUFIP2 OLR1 OTUD1 P2RX7 PAX1 PDE3A PDE4D PDGFB PDXK PFKFB3 PI4K2A PICALM PIK3R5 PIM3 PLA2G4A PLA2G7 PLAUR
PLEK PLEKHM2 PLEKHO2 PLPPR1 PLXDC2 PLXND1 PNP PNPLA6 PPARD PPIF PPP1R15B PSAP PTH PTPRE PTPRJ PXDC1 RAB20 RAB7B RAPGEF1 RASIP1 RELT RGCC RHOB RNF19B RP11-470B22.1
RP11-674I16.1 RPS6KA1 SALL4P7 SAMHD1 SCPEP1 SELENOP SH2B3 SIGLEC9 SIRPA SIRT2 SLAMF8 SLC15A3 SLC16A3 SLC16A6 SLC17A5 SLC25A25 SLC30A1 SLC31A2 SLC36A1 SLC37A2 SLC38A2 SLC49A3 SLC6A6 SLC7A11 SLC7A7
SLC8B1 SLCO2A1 SLCO2B1 SMAD6 SMAD7 SMCR8 SMIM10 SNAI1 SNX9 SOAT1 SPSB1 SQOR SQSTM1 STX11 TAMALIN TBC1D2 TCIM TDP2 TEKTIP1 TFEC TFRC TGOLN2 THBD TICAM1 TIPARP
TLR2 TLR4 TM4SF1 TMBIM1 TMEM127 TMIGD3 TNFRSF14 TNS3 TOM1 TPCN1 TPP1 TREM1 TREM2 TRIB1 VDR VSIG4 WDR81 ZBED10P ZC3H12A ZFP36 ZNF267 ZNF705G ZXDB ZZEF1
